Organism: Drosophila melanogaster
Source: Gene Ontology annotations
Aspect: molecular function
Evidence codes: IBA biological aspect of ancestor; IDA direct assay; IEA electronic annotation; ISS sequence or structural similarity

Genes annotated directly (1):
- Pect: enables, IDA (part of phosphatidylethanolamine biosynthetic process) PMID:33064773; IEA; ISS; IBA

GO term: ethanolamine-phosphate cytidylyltransferase activity
Catalysis of the reaction: CTP + ethanolamine phosphate = diphosphate + CDP-ethanolamine.
Identifier: GO:0004306
Synonyms: CTP:ethanolamine-phosphate cytidylyltransferase activity; phosphoethanolamine cytidylyltransferase activity
Parent terms: is a cytidylyltransferase activity
